Pyloric Stenosis, Infantile Hypertrophic 1
Homo sapiens, DisGeNET, all sources

UMLS: C1867403
Class: Disease or Syndrome

Score below 0.1, mostly text-mined (8):
- NOS1 (nitric oxide synthase 1)
- FOXF1 (forkhead box F1)
- GAPDH (glyceraldehyde-3-phosphate dehydrogenase)
- MLN (motilin)
- RET (ret proto-oncogene)
- TGFA (transforming growth factor alpha)
- TRPC6 (transient receptor potential cation channel subfamily C member 6)
- IHPS5 (Pyloric stenosis, infantile hypertrophic, 5)
